precentral gyrus, right, inferior lateral aspect of gyrus
Homo sapiens, Harmonizome dataset Allen Brain Atlas Adult Human Brain Tissue Gene Expression Profiles

Set type: tissue
Association: gene-tissue associations by differential expression of gene across tissues
Measurement: gene expression by microarray

High expression (204):
GPR20, LINC00545, SH2D1B, WNT7A, KRT5, LRRC14, DIRAS1, NUTM2E, ATP5MC2, DUXAP10, CCDC73, DMRT3, LCN1, MUCL1, LOC100130811, ASPNAT, LAIR2, TFRC, CSN1S1, GNA15, ARHGAP25, GAS2L3, AREG, DTL, BCL2L2,
PHLDB2, AGMAT, ETV4, SOST, NAT8B, CHRNB1, SATB2-AS1, CHST7, CA13, LGALS2, THEMIS, MIR663AHG, ST3GAL1, DPP4, ZC3H7B, GLT1D1, CLPSL2, CRYBB1, BICDL2, UBQLNL, VWA2, LOC100131826, MAST4, HMGA1, PIK3CG,
ZNF425, SHE, RNU12-2P, TMT1B, TIGAR, CEP19, TRMT10A, DEFA5, KCNJ8, HES6, OR1N2, FAM124B, MRPS10, LCP2, ARHGAP26, YWHAH-AS1, CRYGN, FAM168A, ZNF575, EDEM1, ASGR2, ZC3H12D, DBT, NPHS1, TEX47,
CENPF, POU3F1, C1QTNF7, ETV5, LIMK1, NAP1L6P, SPINK2, LGALS8, RAD50, COL24A1, CACNG8, IFNAR1, TESPA1, CDK1, PTPN14, SMYD2, MAGEE1, ACACA, SFXN5, LINC00839, ANKRD62, TECTA, PDIA6, GRIK3, GCGR,
MUC20, RILP, TMEM179, STX1B, ADTRP, BMS1P12, CSRNP2, MCF2L-AS1, OR10G3, SPC24, PRR15, TLK1, LOC339352, KHDC1L, ARHGAP11A, RAPH1, CHRNG, OSTN, LOC100129781, CACNB1, THY1, VSTM1, NFAT5, GFRA2, TLCD1,
PP12613, CETN4P, DHX37, VPS37C, FAM78A, WNT10A, SYPL2, CNTNAP1, GGN, CEP170B, PFDN6, FOCAD, SLC13A5, MED31, CD52, LARS2, ABCC12, ATP2A2, ATG16L1, EML6, TSKU, MGLL, PTPA, GLUL, IER5L,
ATP2B2, KRT17, RBM18, SLCO2A1, CCDC9, SLC45A4, ADAM23, RASSF5, GPATCH4, TAF11, SATL1, GRIK4, OSBPL3, LCE3C, ATP2B3, PSME3, SDK1, HOMER1, ZNF469, RP9P, UGP2, PCDHB9, AQP9, CD244, HIVEP3,
MCHR2, RXFP1, TPRXL, LINC01521, PCDH1, POLDIP2, LIN54, STARD13, LOC646548, CLSTN2, TPI1, RPTOR, PCDHB12, PTPRE, WNT3A, SOX5, MPC2, CSTF2T, NANOS3, LINC01116, ITGA11, TCERG1L, DIO2, SLC25A52, TRMT10C,
GRIN1, TNNT2, SMCO2, SYT7

Low expression (561):
MATN2, ARL13B, SPNS3, SLC16A4, CCL15, GINS4, RANBP3, KRT38, GAB3, PALD1, KIF7, OR8B12, ATRAID, SERPINA1, SYK, NAT9, MS4A4A, PHF1, ITGAM, FIRRM, DHRS4L1, ATG9B, STAB1, AIM2, CLEC9A,
CNMD, TLX1NB, SLC37A2, TMEM272, HOXD11, PCIF1, TSPY1, CCDC15, OR2A1, ALOX5, RGS19, RRM2, OR8B3, NXF5, TAPBPL, SLAMF1, KDF1, MSH5, DEFB123, MAF, BAALC-AS2, PARVG, RPL6, PPP1R27, BTD,
PIWIL4, ZNF548, NRG4, CD40, P3H4, HLA-DRB5, RETNLB, CLEC4A, OR8S1, CWF19L2, ORM2, CCR5, GPR34, B3GNT5, HLA-DRA, F9, CEBPE, POTEI, SLC34A1, ATF7, LINC02381, ALOX5AP, ZNF185, OR2W3, STGC3,
CYTL1, ZBTB48, C1QA, SLFN11, CCDC142, CHMP4C, GOLT1A, BTG1, LOC81691, RCE1, SEC14L4, PROKR1, SEC24A, OR10V1, SPANXN5, TIPE2, IL1B, SLC39A1, SH3TC1, PM20D2, TMCO1, ZKSCAN8P1, CD247, LY86, KIF20B,
FMO2, HLA-DQA2, MIPEP, ACSM5, CLK1, TMC8, HNRNPF, MMP7, LRRC10, IRF5, IL20RB, SLC28A1, CWF19L1, RGS22, HLA-DPA1, TRIM24, XRN2, TTLL3, UBE2L6, PSMB11, LOC441528, FAAH2, HLA-DRB1, OR4K2, OR4F3,
TASL, TREM2, MTERF2, ZNF407-AS1, AIF1, KRTAP19-2, MC1R, HLA-DMA, F10, RBM8A, NUP210, ITGB2, AOAH, RHOD, OPN1SW, GLI4, GANAB, EEF1AKMT3, HCK, CAPN8, LOC643085, IGFL3, ZP1, RASGRP4, TRIM64EP,
PEX1, CD74, SAXO6, OARD1, DNAAF5, CFLAR, ADORA3, CPLANE2, IKZF1, C3, CEACAM1, NXF2, LINC00310, SLC25A35, PPP4R1, CD68, CCDC93, DHX40, CR2, NCSTN, FGL2, PRPS1L1, NIBAN3, LOC341378, CLEC2D,
PIP, ZBTB11-AS1, TNFRSF10C, GZMA, ARAF, IRF2BP2, GLIDR, DCT, ITPRID1, DOLK, HM13, FUT4, MAPKAPK2, EMP3, CISH, OR5M9, TIGD4, ARIH2OS, ST7-AS1, KCNJ5, CYBB, GPR15, PROM2, CYP2A13, NME8,
ASF1A, OR5F1, FOLR2, ITGB3BP, CCDC148, OR2C1, TM4SF1, ANG, CT55, OR13C8, F11R, CSF2RB, CLTCL1, PLK4, SCN11A, ANKRD22, ADPRM, DMRT1, GGTLC2, ZBTB2, HLA-DMB, BAGE, IFNL2, TPT1P9, HPGDS,
CEL, OXER1, WEE2-AS1, PER3, OR13A1, UCP2, METTL17, TRIM40, KCNE3, PSG7, ZNF142, SYTL1, ACCSL, DHX58, TEKT4, SLC27A3, ZNF474, OSBPL11, PGS1, OR8G2P, ARHGAP4, HMGA2, PYCARD, FLNB, CDIPTOSP,
FGF20, KCNG4, FGF7P3, LOC441204, DCDC1, SCRN2, PPP1R18, HCAR1, PRSS22, TEX9, DDX5, SNRPD3, ACP7, PLAT, THSD7A, TAS2R39, DRC3, RRN3, BUB1B, PIAS3, LINC00115, MTHFD2L, FAM24B, SLC25A2, CD163,
SCML1, JCHAIN, S1PR3, KLHL6, PRM1, H2AC25, ZNF282, EGFLAM, TM2D2, OR8U9, SLC7A7, CDC25A, BCL2L10, OR2AG2, LINGO4, CREB3L4, LILRB4, LACTBL1, DNAH3, ZNF582, FOXN1, LILRB2, DERL1, GPX7, POMC,
TTC31, M6PR, HLA-DPB1, LINC00334, NME4, NLRP1, STK32A, ETAA1, FLNA, ZNF341, STX18, RPP38-DT, FCGR1BP, OR6T1, PCDHB1, ERAS, TMCO4, IL15, IST1, ZNF611, DEFB4A, LINC02076, RHBDF2, HNRNPC, PSME2,
PDCD4, ODAPH, GORASP1, NKAIN1, APAF1, GAFA1, SPG21, SEMG1, EFCAB12, C14orf93, LCP1, ITGAX, DEPDC1B, DUS3L, TGM7, MOV10, CATSPERE, SEL1L, LGALS14, CFAP97, IL37, ADAM7, RGS3, BATF, PHEX,
CNPPD1, IFI16, LTC4S, C19orf48P, MTMR11, TAOK2, KCNRG, CASP12, DEFB121, FCGR3A, LRRN4CL, ASB12, RNF185, AMZ2P1, CD33, ZCCHC7, TOGARAM2, HLA-DRB3, CYP4F12, USP53, GGT2P, TFG, CTNNB1, GALNT8, OR7C2,
LINC00671, CENPQ, PAK4, ERICH6, LOC389834, FLJ21408, SUSD3, ANKFN1, PRXL2C, TMEM176B, CDC37L1, CPS1, UPB1, PRSS27, HELLS, ARL5A, LAX1, ATF6B, RIMOC1, PRKAG1, LINC00442, C8orf88, CEBPA-DT, HMGN1, SETD9,
SRSF3, DIABLO, GADD45G, RBM3, OR10H1, ARHGAP27P1, IGSF6, SNHG32, GJA8, PXDC1, LAIR1, FBXO4, HAP1, KRTAP5-4, PCDHB19P, OR2H2, BLNK, CYP3A4, USP27X-DT, CARINH, INHBC, HDHD3, POT1, UBD, FRA10AC1,
PCDHGA7, KIF18B, KLF14, MAP7D3, GSTCD, LOC100506282, SIDT2, ZCCHC9, OR1E2, PKIB, CA5A, MYCL, STXBP3, SPDL1, WRNIP1, ZNF761, VPS37A, PLCG2, SMC4, CDK2, IL3RA, ZNF677, CAPN10, UGT2B10, RWDD4,
CALB2, PELP1, AADACL3, ARFGAP3, ZBTB22, XRN1, SLC5A12, SLC6A18, OLFML3, RPL14, RASAL3, SLFN12, ASB9, TGIF1, TXNRD3, CNNM3, FLNC, AKAP1, SYF2, NUDT13, SWSAP1, ELOVL3, RBM23, LST1, TAAR8,
IL27, MTHFS, FAM76A, PSMC5, OR2T33, NSUN7, IL1R1, ARB2A, MYBPH, LOC100128416, TMEM209, CNTROB, IL6, HK2, SNHG17, GPR132, SPATS1, HLA-DRB4, RNASE2CP, LRRC37A17P, SCARF1, MANBA, GKAP1, RELA, TNK1,
RAB33B, LSMEM2, GIMAP6, LCN12, BTBD18, COG3, STK38, RBFA, NUP160, CARMIL3, KRT19, HSD17B14, RPA1, EXOC2, NBPF1, ZMYND15, KRT32, TMPRSS7, MMP24, TFF3, PSMD10, OTOS, SLC44A3, OR6X1, PCNA,
PEAR1, CNOT9, TLR2, MED12, SVOPL, PRMT9, FCGR1A, TNFRSF13C, NFYC-AS1, ZNF295-AS1, SRP54, RAF1, PLP2, PTDSS2, CD83, POLL, ZCCHC18, OASL, DUS4L, CENPC, PGBDF, B4GALT7, MLH3, SRRM1, HAT1,
LGALS9, RPL13AP17, DBP, PLA1A, LOC392145, TRMO, NPM1P39, OBSCN, HRCT1, SMARCD2, LOC649330
